Organism: Drosophila melanogaster
Source: FlyBase phenotype annotations (phenotypic class, or the anatomical structure affected)

Genes whose perturbation gives this phenotype (2):
- ab (abrupt): ab<G5> PMID:7498790; ab<clu-1> PMID:7498790; ab<clu2> PMID:7498790; 2 more
- rho (rhomboid): rho<5> PMID:2110920

Phenotype: muscle cell of abdominal 2 dorsal oblique muscle 3
Any muscle cell (FBbt:00005074) that is part of some abdominal 2 dorsal oblique muscle 3 (FBbt:00058515).
Identifier: FBbt:00000696
Synonyms: A2 DO3 cell
Parent terms: is a muscle cell of A1-7 dorsal oblique muscle 3; is a abdominal 2 dorsal oblique muscle cell; part of abdominal 2 dorsal oblique muscle 3
